# maintenance of protein location in mitochondrion

Organism: Mus musculus
Source: Gene Ontology annotations
Aspect: biological process
Evidence codes: IEA electronic annotation; IMP mutant phenotype; ISO sequence orthology

Any process in which a protein is maintained in a specific location in a mitochondrion, and is prevented from moving elsewhere.

Genes annotated directly (5):
- Tspo (translocator protein): involved in, IMP (has input Sqstm1) PMID:25470454
- Pink1 (PTEN induced putative kinase 1): involved in, IEA; ISO
- Akt1 (Akt serine/threonine kinase 1): involved in, IEA; ISO
- Hk2 (hexokinase 2): involved in, ISO
- Hk1 (hexokinase 1): involved in, IEA; ISO

Identifier: GO:0072656
Parent terms: is a maintenance of protein localization in organelle; part of protein localization to mitochondrion
